# ZNF446 (zinc finger protein 446)

Organism: Homo sapiens
Source: ChEA3 tissue library, lymphatic
Content: genes co-expressed with the factor in samples of this tissue

Co-expressed genes (300):
DHRS13 KCNJ9 CTD-2501B8.1 AOC2 RP11-597M17.3 RPL12P21 MTCO3P44 BOLA2P2 SPATA32 RP11-611O2.2 OXSM AL590762.10 C7orf25 DIO1 DPRXP4 FMO8P NT5CP1 RP11-101B14.4 MTND5P25 RP11-55K22.2 ATP5PBP1 B3GNT4 RP11-568G11.5 CLEC4GP1 RP11-769N21.2
GOLGA2P4 KRT8P23 FGFBP3 RP3-366N23.4 MARK2P9 CDCA4P1 RP11-365D9.1 VN1R65P RP11-382D8.3 CTD-2218G20.1 MTND2P19 NDUFB4P3 SNRPCP4 TRBV7-5 AC073476.1 SLC25A6P3 RP4-800M22.2 IGKV7-3 RP11-269G24.7 RP11-101B14.1 RP11-349G13.1 RPL7P17 DDX11L8 RPL21P136 QRFP
CEACAMP3 RP11-820K3.4 RP11-1060J15.3 RP11-330M2.3 RP11-136I13.2 AC069542.1 RP11-405L18.4 FBXO28 ZNF747 RP11-17P16.2 SLC10A2 RP11-330L19.2 STK32C RP11-330C7.4 FCF1P7 RP11-231N9.1 AC008759.1 RAD51AP1P1 MTCO1P4 AC125238.2 TRBV18 LRRC72 RP11-541E12.1 AMD1P3 SMR3B
RP11-170N16.2 BNIP5 RP3-425P12.4 RPL13P4 RP11-568K15.2 COX6CP17 STRADA FNDC7 COX6B1P5 RPS20P4 DDX11L5 IGHV1OR16-3 NEFM ZPLD1 C4orf17 CTB-179I1.2 RPS3AP12 RP11-326A13.3 RPL23AP23 MTND1P11 PLET1 AC005154.8 ELOCP19 LRRC24 RIBC1
OR4D10 RPL23AP55 ALX4 AP1B1P1 SLC9A8 RP11-467H10.1 RPS15AP16 RP11-173A6.2 CTD-2613O8.1 CTD-2083E4.5 DYNLL1P2 ZNF222 GJB7 POLHP1 MTCO3P23 DPY19L2P5 ANKRD31 MTCO1P6 ANGPTL7 MTND5P33 DEFB132 CR1L ZNF212 TUBB3P1 BCLAF1P1
ARB2BP LA16C-431H6.6 CEMP1 ZMYND19P1 RP11-289A15.1 FAF2P1 DCLK3 PRDX3P1 CROCCP5 ZHX1-C8orf76 RP11-1174L13.2 MTND4LP7 MAGOH3P ACTL11P FUZ HSD3BP4 RP11-10D7.5 AC007919.19 ZNF775 RP11-299J3.6 NT5C1B-RDH14 RPL13P6 C16orf95 RP11-662B19.1 RPS27P16
RP3-393P12.1 RP11-307O1.1 RP11-162G10.1 RP11-677N16.1 CXorf65 GUCA1B ALOX12B OPN1LW RSL24D1P11 RP11-113K21.1 RP11-552F3.12 FABP2 FCF1P2 NUTM1 CACNB1 RP11-506B6.7 IGHV5-78 CTD-2012J19.1 COQ10BP2 RNF138P1 AXIN1 RP11-292B8.2 CCDC159 NXF1 OR2D3
TRAJ29 GAPDHP59 PPP1R26P1 IL1RN TXNL4B C15orf62 HEXIM2 HNRNPA1P35 RPL35AP23 RBAK-RBAKDN PCDHGB9P RP11-18B3.2 TACR1 IGBP1P1 GGA3 TICAM1 NEURL1 DUXAP7 BTBD18 PTPN23 ZNF17 RP4-744I24.4 AC013444.1 PDLIM1P4 NAA80
RP11-587D21.1 ANKRD30BP1 DRC3 HMGB1P20 RP1-128O3.5 YBX1P8 CH17-224D4.2 ERFE BANF1P1 PEX12 RP11-177N22.2 AC079781.7 INPP5E REDIC1 SOX8 SLC17A7 PDZD9 NT5CP2 RP11-478C6.1 RP11-358L22.2 AL022345.7 VPS26BP1 WDCP TRAV38-2DV8 TSNARE1
IGKV3OR2-268 ZNF517 INO80B IGLV3-16 RP5-966M1.7 RP13-15M17.1 AC011933.2 MRPL53P1 SH3GL1P1 PDE4A RPL5P30 GDF5-AS1 YRDCP1 AC007899.3 TUT1 RNF31 ZNF76 RP11-271C24.3 NPM1P26 PROX2 TEX38 TMCO6 ITGB1BP2 AC011530.4 TRAJ35
GS1-259H13.7 TMEM86A RPS16P5 RP1-261D10.1 CTD-2010I16.1 RP11-665C16.1 TRNAU1AP EREG TRAJ2 KLC4 FAM9A RPL39P31 PTK6 RP11-649E7.8 OR7E93P ZNF414 TRAJ21 ISCA2P1 TMEM39B C1orf159 CNTD1 OR5K2 RCVRN POLR3E ZFYVE26
ZNF274 CELA2B SLC39A4 DHX34 RP11-766H1.1 RP11-43D4.2 LRSAM1 ZNF74 FTLP6 RP11-317B17.4 TRAJ46 IGKV6D-41 CATSPERH CIDECP1 TRBJ2-2 CHID1 LDB1 MUTYH TMEM74B SMOX RPL23AP30 PRDM12 TMEM143 IPPK CEACAM19
